Disease: isolated microphthalmia 5
Species: Mus musculus
Database: Alliance of Genome Resources disease annotations
Description: An isolated microphthalmia characterized by autosomal recessive inheritance of posterior microphthalmia, hypermetropia, night blindness, decreased visual acuity, reduced macular reflex, scleral thickening, impared rod and cone responses on ERG, foveoschisis and in some patients retinal pigment epithelium atrophy, arteriolar attenuation, angle-closure glaucoma and optic disc drusen that has material basis in homozygous or compound heterozygous mutation in the MFRP gene on chromosome 11q23.
Identifier: DOID:0060837
Synonyms: MCOP5; microphthalmia-retinitis pigmentosa-foveoschisis-optic disc drusen syndrome; posterior microphthalmia with retinitis pigmentosa, foveoschisis and optic disc drusen
Parent terms: is a autosomal recessive disease; is a isolated microphthalmia; is a retinitis pigmentosa; is a optic disk drusen
Evidence codes: IEA electronic annotation

Associated genes (2):
- Mfrp (membrane frizzled-related protein): implicated via orthology, IEA based on MFRP (Hsa)
- C1qtnf5 (C1q and tumor necrosis factor related protein 5): implicated via orthology, IEA based on MFRP (Hsa)
